Organism: Homo sapiens
Source: Enrichr library Rummagene signatures
Set type: gene sets mined from supplementary tables of open-access papers
Resource: https://rummagene.com/

Labelled up (504):
AATF, ABCA1, ABCA3, ABCE1, ABHD4, ADM, ADM2, AGT, AJUBA, AKAP1, AKNA, ALDH1A3, ALKBH2, AMIGO2, ANKRD1, ANKRD11, ANP32B, AP3M2, AP4E1, ARHGAP31, ARL4C, ARL8B, ASNS, ATF3, ATF5,
ATG3, ATIC, ATOH8, ATP6V1B2, ATP6V1C1, ATXN2L, AVEN, AVL9, AVPI1, BASP1, BBC3, BCDIN3D, BDKRB1, BDNF, BIRC3, BLOC1S6, BLTP3A, BLVRB, BRIX1, BTF3L4, BYSL, CAMKK1, CAPN2, CARS2, CASP1,
CCDC174, CCDC51, CCDC71L, CCDC85B, CCDC86, CCND1, CCND2, CCNI, CCT5, CCT6A, CDCA7L, CDK4, CDKN2A, CDKN2B, CEBPB, CFAP97, CHAC1, CHCHD3, CHML, CITED2, CLUH, CMKLR2, CNNM2, CNPPD1, COQ3,
CPT1A, CSF1, CSK, CSNK2A2, CTSK, CYGB, CYSTM1, DCAF13, DCLRE1A, DDIT3, DDIT4, DDX21, DDX51, DKK1, DPP4, DRAM1, DTD1, DUSP10, DUSP3, DVL1, DVL1P1, DYRK3, EBNA1BP2, ECHDC1, ECI1,
EDA2R, EFHD2, EFR3A, EGR1, EIF1AX, EIF1AY, EIF1B, EIF2S2, EIF3A, EIF3D, EIF4EBP1, ENTPD7, EPG5, EPRS1, EPS15L1, ERN1, ERP29, ESF1, ETV5, EXOSC5, FAHD1, FAM124A, FAM167B, FAM50B, FARSA,
FASN, FBXO27, FBXO32, FDXR, FGF2, FKBP4, FKBP5, FLNC, FN3K, FOSL1, FOXD1, FOXF2, FOXQ1, FOXRED2, FTH1, FTL, FYCO1, GADD45A, GALM, GATA6, GCC1, GCLC, GDF15, GET3, GET4,
GFPT1, GHITM, GIT1, GLRB, GNPTAB, GON4L, GOT1, GPNMB, GPRC5A, GPT2, GRPEL2, GSDME, GSTO1, GTPBP2, H1-0, H1-10, H2AC25, H2AZ1, HDAC2, HGS, HINT3, HIP1R, HMGA1, HMGA2, HNRNPM,
HOXD3, HS1BP3, HSPA13, HSPA4L, HSPA9, HSPB8, HSPD1, HSPH1, HYOU1, IARS1, ICAM1, IDH1, IER2, IFIT2, IFIT3, IFRD1, IFRD2, IGF2R, IL12A, IL13RA2, IPO4, IPO5, IRAK1, IRS2, ITPR3,
ITPRIP, JCAD, JMY, JUN, KBTBD8, KCNJ2, KLF11, KLF4, KLHL21, KLKB1, KRT86, KRTAP1-1, KRTAP1-3, KRTAP1-4, KRTAP1-5, LITAF, LMTK2, LONP1, LONRF1, LRIF1, LURAP1L, LYAR, MACIR, MAFB, MAFG,
MAP2K2, MARS2, MBOAT7, MBP, ME2, MEDAG, METRNL, METTL18, MFHAS1, MGLL, MICA, MICB, MID1IP1, MKNK2, MME, MMP14, MMP15, MOCOS, MOCS3, MRM1, MRPS2, MRPS30, MRPS35, MRTO4, MSANTD3,
MSC, MT1X, MT2A, MTA1, MTHFD1, MTHFD1L, MTHFD2, MTRES1, MTSS1, MXD1, MYH3, MYLIP, NANP, NARS1, NCKAP1, NDUFAF2, NDUFAF4, NEU1, NHP2, NIBAN1, NIFK, NOB1, NOP16, NOP56, NOTCH2,
NPC1, NPM1, NR1D1, NR1D2, NRIP1, NRROS, NTN4, NUDT14, NUFIP1, NUP85, NUPR1, OCIAD2, ODC1, OSGIN1, OSR1, OSTM1, PDHA1, PEPD, PERP, PGLS, PHGDH, PHLDA1, PHLPP1, PIK3R2, PKN1,
PLAGL2, PLCD3, PLD6, PLIN2, PLK3, PLPBP, PMAIP1, PODXL, POLR1C, PPARG, PPP1R14B, PPP1R14C, PPP1R15A, PPP1R18, PPP1R26, PRDM4, PRMT3, PRPF19, PSAT1, PSIP1, PSMD8, PTER, PTP4A1, PTPRF, PVR,
PYGB, QRSL1, RAB23, RAB32, RAB33A, RALA, RAN, RANGAP1, RAP1B, RAP1BL, RBBP8, RBM19, RBM43, RENBP, RFNG, RHBDF2, RND3, RNF145, RNF187, RNF208, RNH1, RNPC3, RPP25, RPS27L, RPTOR,
RRAGD, RRP12, RRP15, RRP9, RRS1, RSL1D1, RSL24D1, RSPO3, RTL3, RTN3, RTN4, RTN4IP1, SACK1G, SCARF2, SCD, SCRIB, SEC11C, SEMA5A, SERINC2, SERINC5, SERPINB8, SESN2, SF3B2, SFRP4, SGF29,
SH2D4A, SH3RF1, SIK1, SINHCAF, SIPA1L3, SLC1A5, SLC25A34, SLC31A1, SLC35E4, SLC35F6, SLC38A1, SLC3A2, SLC43A3, SLC6A8, SLC7A11, SLC7A5, SLF2, SLFN5, SMCR8, SMIM29, SMS, SNX16, SPECC1, SPHK1, SPIRE1,
SPRING1, SPRYD7, SPX, SQSTM1, SREBF1, SRFBP1, SRGAP1, SRXN1, STAG1, STAT1, STC2, STX3, SYBU, SYF2, SYT7, TANC1, TBC1D15, TBC1D2, TBC1D9, TCEA1, TDP2, TDRP, TGIF1, THBD, THNSL1,
TIGAR, TIMM44, TIMM50, TMEM126A, TMEM209, TMEM250, TMEM38B, TMEM65, TNFAIP6, TNFRSF10A, TNFRSF10B, TNFRSF10C, TNFRSF10D, TNFRSF12A, TOM1, TOMM34, TP53, TPRG1L, TRAP1, TRAPPC2L, TRIB1, TRIB3, TRIM35, TRIM65, TRMO,
TRMT1, TRMT6, TSLP, TTLL12, TUBE1, TXLNG, TYSND1, UAP1, UBIAD1, ULBP1, ULBP2, ULBP3, UNC5B, UPF3A, UPP1, UTP18, UTP25, VAC14, VARS1, VAT1, VEGFC, VMA21, VPS11, VPS26A, VWCE,
VXN, WARS1, WASL, WBP2, WDR3, WDR36, WDR43, WDR74, WDR89, WHAMM, WTIP, XPC, XPOT, XYLT1, YARS1, YBX1, YBX3, YY1AP1, ZBTB43, ZCCHC14, ZHX2, ZNF408, ZNF524, ZNF582, ZNF703,
ZNF706, ZNF768, ZNF770, ZNHIT2

Gene list: PMC5292663-FEB4-7-187-s003.xls-HC1 HC2 Cds Exp Up-Gene
Study: PMC5292663
